DM fascicle
Drosophila melanogaster, Alliance of Genome Resources curated wild-type expression

Dorsalmost medial longitudinal fascicle of the larval ventral nerve cord (Landgraf et al., 2003).

Identifier: FBbt:00005909
Synonyms: DM tract; DMT; dorsal medial tract; dorsomedial 1 fascicle; dorsomedial longitudinal tract; dorsomedial tract
Parent terms: is a medial longitudinal fascicle

Genes expressed here (1):
- bon (bonus): (third instar larval stage, in situ reporter)
